# elbow flexion contracture

Organism: Homo sapiens
Source: Harmonizome dataset HPO Gene-Disease Associations
Set type: phenotype
Association: gene-phenotype associations by mapping disease genes to disease phenotypes
Measurement: association by data aggregation

A chronic loss of elbow joint motion due to structural changes in muscle, tendons, ligaments, or skin that prevent normal movement of the joints of the elbow. (Human Phenotype Ontology, HP_0002987)

Genes (34):
ATR, B3GAT3, COL6A1, COL6A2, COL6A3, CPT2, CRLF1, DDR2, DES, ECEL1, EMD, ERCC6, ESCO2, FBN2, FLNA, GJB2, LARGE1, LIFR, LMNA, NIPBL, PITX1, PLOD2, PLOD3, PSMB8, PTDSS1,
PYCR1, RNU4ATAC, SCARF2, SLC29A3, SRD5A3, TFAP2A, TPM2, TRPV4, WNT7A

Link: http://compbio.charite.de/hpoweb/showterm?id=HP:0002987
